Colletotrichum graminicola M1.001: curated Gene Ontology annotations
Source: UniProt-GOA
Evidence codes: EXP inferred from experiment; ISS sequence or structural similarity

15-cis-phytoene synthase activity (molecular function, GO:0046905)
- GLRG_02475 (Bifunctional lycopene cyclase/phytoene synthase): enables, ISS

lycopene beta cyclase activity (molecular function, GO:0045436)
- GLRG_02475: enables, ISS

signal peptidase activity (molecular function, GO:0009003)
- SEC11 (Signal peptidase complex catalytic subunit SEC11): enables, ISS

endoplasmic reticulum membrane (cellular component, GO:0005789)
- SEC11: located in, ISS

extracellular region (cellular component, GO:0005576)
- CLU5a (Secreted virulence factor CLU5a): located in, EXP PMID:31599055
- CLU5d (Pathogenicity cluster 5 protein d): located in, EXP PMID:31599055; located in, EXP PMID:18785828

vacuolar membrane (cellular component, GO:0005774)
- GLRG_01223 (Vacuolar membrane protease): located in, ISS
